positive regulation of fertilization (GO:1905516)
Danio rerio, FishEnrichr library GO Biological Process GeneRIF Predicted zscore

Set type: genes predicted for the term from their co-expression with genes already linked to it

Genes (85):
ackr3b, actn2b, acvrl1, alcama, aqp8a.1, ascl1a, atoh8, atp6v0ca, bmp10, cav1, cd2ap, cdh2, cdo1, clu, crabp2a, creb3l2, cxcl12a, cyp26b1, dla, dlx5a, dusp6, edn1, ednraa, eif1axb, f10,
fgf20b, flt4, fzd2, gja1b, gna12a, hmx1, hspb11, hspb7, igf2b, inppl1a, jam3b, kcnh6a, klf6a, lrrc39, lum, mcamb, mdka, mmp14a, mmp14b, mmp2, msna, msrb3, myo1cb, naca, nanos1,
nppa, nppb, pgk1, pgrmc1, pitx3, plod1a, pmelb, pmm2, pthlha, rab11a, rab1ab, rnf207b, rock2a, rpl22, rpl36, rps19, s1pr1, sfrp5, smad1, sparc, srgap2, tbx2a, tgfb3, tmem88a, tnnt2a,
tp63, tpm4a, tspan36, uqcrb, vdac2, wls, wnt2, wnt3, yap1, zeb1b
